Cell type: Fibroblast, Bone, Osteosarcoma
Species: Homo sapiens
Database: CellMarker 2.0
Cell Ontology: CL:0000057
Papers: Single-cell RNA landscape of intratumoral heterogeneity and immunosuppressive microenvironment in advanced osteosarcoma. Nature communications 2020 (PMID 33303760) | Gene Expression Classifier Reveals Prognostic Osteosarcoma Microenvironment Molecular Subtypes. Frontiers in immunology 2021 (PMID 33959121)
Tissue: Bone
Condition: Osteosarcoma

Marker genes (5):
- DCN (decorin): experiment (PMID 33303760)
- FAP (fibroblast activation protein alpha): experiment (PMID 33959121)
- COL1A1 (collagen type I alpha 1 chain): experiment (PMID 33303760)
- ACTA2 (actin alpha 2, smooth muscle): experiment (PMID 33959121)
- LUM (lumican): experiment (PMID 33303760)
